sting
Homo sapiens, Harmonizome dataset GeneRIF Biological Term Annotations

Set type: biological term
Association: gene-biological term associations from literature-supported statements describing functions of genes
Measurement: association by literature curation

Genes (14):
DDX41 TPSAB1 TRIM56 SAMHD1 TREX1 STING1 BAX IFNB1 ULK1 RIGI CGAS MAVS IRF3 TBK1
